Disease: Total Intestinal Aganglionosis
Species: Homo sapiens
Database: Rat Genome Database disease ontology annotations
Description: A rare, uniformly fatal condition with absence of ganglia from the duodenum to the rectum.
Identifier: DOID:9003546
Synonyms: Near-total intestinal aganglionosis
Parent terms: is a Hirschsprung's disease
Evidence codes: ISO sequence orthology

Genes annotated directly (1):
- EDNRB (endothelin receptor type B): ISO PMID:21915282; ISO PMID:22132166
